Organism: Homo sapiens
Source: Enrichr library Orphanet Augmented 2021
Set type: genes associated with a disease
Resource: http://www.orphadata.org/

Genes (104):
ACTC1, AFAP1L1, AMOTL2, ANKRD2, ANTXR1, ARHGEF17, ASB5, BAG3, BCAR1, CAP2, CAV1, CAVIN1, CCN1, CCN2, CD59, CHST3, CMYA5, COL12A1, COL16A1, COL1A1, COL3A1, COL4A1, COL4A2, COL5A2, COX7A1,
CRYAB, CSPG4, DES, EDNRA, EFEMP1, EGFR, EHD2, EPAS1, FAM114A1, FBXO38, FERMT2, FIBIN, FKBP9, FLNC, GNG12, GPC1, HSPB1, HSPB2, HSPB3, HSPB6, HSPB7, HSPB8, HSPG2, HTRA1, IGFBP6,
ITGAV, JPH2, KIF1C, KLHL38, KLHL41, LAMB2, LIMCH1, LMOD1, LUM, MAP4, MPDZ, MYL3, MYOZ2, NCKAP1, NTN4, NUAK1, OSMR, P4HA2, PACSIN3, PALLD, PAM, PARVA, POPDC3, PPIC, PPP1R3C,
PTPN21, RBM24, RHBDF1, RND3, S100A13, S100A16, SAMD4A, SCARA3, SGCG, SH3D19, SHISA4, SMPX, SNAI2, SOD3, SRPX, SRPX2, SYDE1, SYNC, SYNPO, TEAD1, TEAD3, TIMP3, TJP1, TMEM47, TNS2,
TPM1, TPM2, WWTR1, YAP1

Set: Distal hereditary motor neuropathy type 2 ORPHA:139525
